# mitotic centrosome separation

Organism: Sus scrofa
Source: Gene Ontology annotations
Aspect: biological process
Evidence codes: IEA electronic annotation

Separation of duplicated centrosome components at the beginning of mitosis. The centriole pair within each centrosome becomes part of a separate microtubule organizing center that nucleates a radial array of microtubules called an aster. The two asters move to opposite sides of the nucleus to form the two poles of the mitotic spindle.

Genes annotated directly (2):
- AURKA (aurora kinase A): involved in, IEA
- NUP62 (nucleoporin 62): involved in, IEA

Identifier: GO:0007100
Parent terms: is a centrosome separation; is a mitotic cell cycle process; part of mitotic nuclear division
